# tRNA wobble position uridine thiolation

Organism: Xenopus laevis
Source: Gene Ontology annotations
Aspect: biological process
Evidence codes: IEA electronic annotation

The process in which a uridine residue at position 34 in the anticodon of a tRNA is post-transcriptionally thiolated at the C2 position. This process involves transfer of a sulfur from L-cysteine to position C2 by several steps.

Genes annotated directly (1):
- mocs3.L (molybdenum cofactor synthesis 3 L homeolog): acts upstream of or within, IEA

Identifier: GO:0002143
Synonyms: tRNA wobble uridine thiolation; wobble position s2U biosynthesis
Parent terms: is a tRNA wobble uridine modification; is a tRNA thio-modification
